Organism: Macaca mulatta
Source: Gene Ontology annotations
Aspect: biological process
Evidence codes: IEA electronic annotation; ISS sequence or structural similarity

Genes annotated directly (5):
- CXCL13 (C-X-C motif chemokine ligand 13): involved in, IEA
- CXCR5 (C-X-C motif chemokine receptor 5): involved in, IEA
- FADD (Fas associated via death domain): involved in, IEA; ISS
- RIPK3 (receptor interacting serine/threonine kinase 3): involved in, ISS
- TRAF3IP2 (TRAF3 interacting protein 2): involved in, IEA

GO term: lymph node development
The process whose specific outcome is the progression of lymph nodes over time, from their formation to the mature structure. A lymph node is a round, oval, or bean shaped structure localized in clusters along the lymphatic vessels, with a distinct internal structure including specialized vasculature and B- and T-zones for the activation of lymphocytes.
Identifier: GO:0048535
Parent terms: is a hematopoietic or lymphoid organ development
